GO term: hematopoietic or lymphoid organ development
Species: Rattus norvegicus
Database: Gene Ontology annotations
Description: The process whose specific outcome is the progression of any organ involved in hematopoiesis (also known as hemopoiesis) or lymphoid cell activation over time, from its formation to the mature structure. Such development includes differentiation of resident cell types (stromal cells) and of migratory cell types dependent on the unique microenvironment afforded by the organ for their proper differentiation.
Identifier: GO:0048534
Synonyms: haematopoietic or lymphoid organ development; haemopoietic or lymphoid organ development; hemopoietic or lymphoid organ development
Parent terms: is a animal organ development; part of immune system development
Child terms with annotated genes: lymph node development (25); spleen development (55); mucosa-associated lymphoid tissue development (12); thymus development (64); bone marrow development (12)
Aspect: biological process
Evidence codes: IEA electronic annotation; ISO sequence orthology

Genes annotated directly (2):
- Asxl1 (ASXL transcriptional regulator 1): acts upstream of or within, ISO
- Ltbr (lymphotoxin beta receptor): involved in, IEA

Further genes annotated to more specific terms (130):
- Tcf3 (transcription factor 3)
- Blvrb (biliverdin reductase B)
- Polb (DNA polymerase beta)
- Srf (serum response factor)
- Ada (adenosine deaminase)
- Mapk3 (mitogen activated protein kinase 3)
- Bcl11b (BCL11 transcription factor B)
- Fancb (FA complementation group B)
- Tnfrsf11a (TNF receptor superfamily member 11A)
- Coa5 (cytochrome C oxidase assembly factor 5)
- Braf (B-Raf proto-oncogene, serine/threonine kinase)
- Tbx1 (T-box transcription factor 1)
- Rorc (RAR-related orphan receptor C)
- Cacnb4 (calcium voltage-gated channel auxiliary subunit beta 4)
- Lrp5 (LDL receptor related protein 5)
- Six1 (SIX homeobox 1)
- Psen2 (presenilin 2)
- Onecut1 (one cut homeobox 1)
- Sco1 (synthesis of cytochrome C oxidase 1)
- Ephb3 (Eph receptor B3)
- Ltb (lymphotoxin beta)
- Slc40a1 (solute carrier family 40 member 1)
- Foxn1 (forkhead box N1)
- Rc3h2 (ring finger and CCCH-type domains 2)
- Bcl2 (BCL2, apoptosis regulator)
- Tyr (tyrosinase)
- Bcl2l11 (Bcl2-like 11)
- Tp53 (tumor protein p53)
- Hoxa3 (homeobox A3)
- Lmo4 (LIM domain only 4)
- Cdkn2b (cyclin-dependent kinase inhibitor 2B)
- Foxe1 (forkhead box E1)
- Dicer1 (dicer 1 ribonuclease III)
- Psen1 (presenilin 1)
- Bcl3 (BCL3, transcription coactivator)
- Stat5a (signal transducer and activator of transcription 5A)
- Mad1l1 (mitotic arrest deficient 1 like 1)
- Zbtb1 (zinc finger and BTB domain containing 1)
- Ctnnb1 (catenin beta 1)
- Artn (artemin)
- Cxcr5 (C-X-C motif chemokine receptor 5)
- Hnrnpk (heterogeneous nuclear ribonucleoprotein K)
- Ppp2r3c (protein phosphatase 2, regulatory subunit B'', gamma)
- Fadd (Fas associated via death domain)
- Atm (ATM serine/threonine kinase)
- Kmt2a (lysine methyltransferase 2A)
- Mafb (MAF bZIP transcription factor B)
- Aire (autoimmune regulator)
- Mir188 (microRNA 188)
- Adrm1 (ADRM1 26S proteasome ubiquitin receptor)
- Ret (ret proto-oncogene)
- Rbm15 (RNA binding motif protein 15)
- Cited2 (Cbp/p300 interacting transactivator with ED-rich tail 2)
- Shh (sonic hedgehog signaling molecule)
- Hes1 (hes family bHLH transcription factor 1)
- Cfc1 (cryptic, EGF-CFC family member 1)
- Cdh17 (cadherin 17)
- Pbx1 (PBX homeobox 1)
- Ikzf1 (IKAROS family zinc finger 1)
- Barx1 (BARX homeobox 1)
- Nkx3-2 (NK3 homeobox 2)
- Psmb9 (proteasome 20S subunit beta 9)
- Stat5b (signal transducer and activator of transcription 5B)
- Mapk1 (mitogen activated protein kinase 1)
- Six4 (SIX homeobox 4)
- Nr1h3 (nuclear receptor subfamily 1, group H, member 3)
- Sbds (Sbds, ribosome maturation factor)
- Rag1 (recombination activating 1)
- Pkn1 (protein kinase N1)
- Prdx2 (peroxiredoxin 2)
- Nkx2-3 (NK2 homeobox 3)
- Raf1 (Raf-1 proto-oncogene, serine/threonine kinase)
- Prkdc (protein kinase, DNA-activated, catalytic subunit)
- Slc46a2 (solute carrier family 46, member 2)
- Nfkbiz (NFKB inhibitor zeta)
- Pitx2 (paired-like homeodomain 2)
- Carmil2 (capping protein regulator and myosin 1 linker 2)
- Hoxb4 (homeo box B4)
- Pcid2 (PCI domain containing 2)
- Lta (lymphotoxin alpha)
- Traf3ip2 (Traf3 interacting protein 2)
- Foxi3 (forkhead box I3)
- Fgf10 (fibroblast growth factor 10)
- Cxcl13 (C-X-C motif chemokine ligand 13)
- Zmpste24 (zinc metallopeptidase STE24)
- Bap1 (BRCA1 associated deubiquitinase 1)
- Lrrc17 (leucine rich repeat containing 17)
- Nfatc3 (nuclear factor of activated T-cells 3)
- Adam17 (ADAM metallopeptidase domain 17)
- Ripk3 (receptor-interacting serine-threonine kinase 3)
- Jarid2 (jumonji and AT-rich interaction domain containing 2)
- Lipa (lipase A, lysosomal acid type)
- Rcbtb2 (RCC1 and BTB domain containing protein 2)
- Ccl21 (C-C motif chemokine ligand 21)
- Epb42 (erythrocyte membrane protein band 4.2)
- Il7r (interleukin 7 receptor)
- Ccnb2 (cyclin B2)
- Tgfbr1 (transforming growth factor, beta receptor 1)
- Apc (APC regulator of WNT signaling pathway)
- Rc3h1 (ring finger and CCCH-type domains 1)
- Abl1 (ABL proto-oncogene 1, non-receptor tyrosine kinase)
- Il15 (interleukin 15)
- Gata3 (GATA binding protein 3)
- Myb (MYB proto-oncogene, transcription factor)
- Nkx2-5 (NK2 homeobox 5)
- Pdpn (podoplanin)
- Fgf3 (fibroblast growth factor 3)
- Flvcr1 (FLVCR choline and heme transporter 1)
- Mims2 (mitochondrial inner membrane scaffold 2)
- Tlx1 (T-cell leukemia, homeobox 1)
- Spns2 (SPNS lysolipid transporter 2, sphingosine-1-phosphate)
- Hand2 (heart and neural crest derivatives expressed 2)
- Ptprc (protein tyrosine phosphatase, receptor type, C)
- Tet2 (tet methylcytosine dioxygenase 2)
- Ctc1 (CST telomere replication complex component 1)
- Tcf21 (transcription factor 21)
- Tgfb1 (transforming growth factor, beta 1)
- Tox (thymocyte selection-associated high mobility group box)
- Cd248 (CD248 molecule)
- Id2 (inhibitor of DNA binding 2)
- Cd2ap (CD2-associated protein)
- Pax1 (paired box 1)
- Samd9l (sterile alpha motif domain containing 9 like)
- Fas (Fas cell surface death receptor)
- Nfkb2 (nuclear factor kappa B subunit 2)
- Map2k1 (mitogen activated protein kinase kinase 1)
- Map2k2 (mitogen activated protein kinase kinase 2)
- Flt3 (Fms related receptor tyrosine kinase 3)
- Crkl (CRK like proto-oncogene, adaptor protein)
- Ahr (aryl hydrocarbon receptor)
